microRNA set: chr27 4371072 4391307
Species: Gallus gallus
Database: miEAA, miRBase Cluster precursor

microRNAs (2):
gga-mir-1735, gga-mir-6663
